multicellular organismal-level chemical homeostasis
Mus musculus, Gene Ontology annotations

A homeostatic process involved in the maintenance of a steady state level of a chemical within extracellular body fluids, such as blood, xylem or phloem, of a multicellular organism. This is distinct from maintenance of cellular homeostasis, which occurs within a cell.

Identifier: GO:0140962
Synonyms: multicellular organism level chemical homeostasis; organismal level chemical homeostasis
Parent terms: is a multicellular organismal-level homeostasis; is a chemical homeostasis
Child terms with annotated genes: surfactant homeostasis (34); multicellular organismal-level water homeostasis (29); multicellular organismal-level iron ion homeostasis (35)
Aspect: biological process
Evidence codes: IMP mutant phenotype

Genes annotated directly (1):
- Lipa (lipase A, lysosomal acid type): acts upstream of or within, IMP PMID:27354281

Further genes annotated to more specific terms (94):
Abca12, Abca3, Adcy6, Adgrf5, Akap11, Akr1b1, Ank1, Aqp1, Aqp2, Aqp3, Aqp4, Aqp6, Aqp7, Atp6v1b1, Avp, Avpr2, B2m, Bmp6, Bpifa1, Bpifa5, Btbd9, Cftr, Ctns, Ctsh, Cybrd1,
Eif2ak1, Epas1, Epb42, Erbb4, Ext1, Ext2, Fbxl5, Fech, Fgf7, Hamp, Hamp2, Has2, Heph, Hephl1, Hfe, Hjv, Hmox1, Htt, Hyal2, Ireb2, Itgb6, Kdr, Lamp3, Lpcat1, Mbl1,
Mbl2, Mir122, Mir17, Mllt6, Naglu, Napsa, Neo1, Nfat5, Nkiras1, Nkiras2, Nsf, Oas1a, Oas1c, Oas1d, Oas1e, Oas1f, Oas1h, Picalm, Pla2g4a, Ptger2, Pthlh, Rcn3, Rhag, Rhd, Scnn1a,
Scnn1b, Scnn1g, Sctr, Sftpd, Slc11a1, Slc11a2, Slc40a1, Sod2, Tfr2, Tfrc, Tgfb1, Tmem63a, Tmem63b, Tmprss6, Trf, Trpv4, Umod, Vegfa, Wfs1
